Disease: autosomal recessive intellectual developmental disorder 6
Species: Mus musculus
Database: Alliance of Genome Resources disease annotations
Description: An autosomal recessive intellectual developmental disorder that has material basis in homozygous mutation in the ionotropic glutamate receptor-6 gene (GRIK2) on chromosome 6q16.
Identifier: DOID:0081182
Synonyms: INTELLECTUAL DISABILITY, AUTOSOMAL RECESSIVE 6; Mental Retardation, Autosomal Recessive 6; MRT6
Parent terms: is a autosomal recessive intellectual developmental disorder
Evidence codes: IEA electronic annotation

Associated genes (1):
- Grik2 (glutamate receptor, ionotropic, kainate 2 (beta 2)): implicated via orthology, IEA based on GRIK2 (Hsa)
